neurodegeneration, childhood-onset, with ataxia, tremor, optic atrophy, and cognitive decline
Homo sapiens, GenCC gene-disease validity submissions

Identifier: MONDO:0030028

Genes (1):
- SLC44A1 (solute carrier family 44 member 1): moderate (autosomal recessive, Ambry Genetics); strong (autosomal recessive, Labcorp Genetics (formerly Invitae)) PMID:28097321 PMID:31855247; strong (autosomal recessive, PanelApp Australia) PMID:31855247
